# Kidney Inner Medulla Collecting Duct Principal cell - Kidney

Organism: Homo sapiens
Source: Enrichr library HuBMAP ASCTplusB augmented 2022
Set type: marker genes of a cell type
Resource: https://hubmapconsortium.github.io/ccf-asct-reporter/

Genes (101):
ABCA13, ABCA6, ABCA9, ABCC9, AC008072.1, ACKR2, ADGRF1, AL023806.1, ANKRD20A19P, ASB4, ATP10B, ATXN3, C4BPB, CACNA1F, CASP14, CATSPERB, CFAP69, CHMP1B2P, CHRM5, CLLU1, CNGB1, COL28A1, CORIN, CPAMD8, CTCFL,
CTD-2554C21.2, DELEC1, DNAH7, DNAH9, DUOX1, EFCAB12, EFCAB5, EPPIN, ERVW-1, FAM47E, FBXO15, FER1L5, FRK, FUT2, GABRG3, GADL1, GALR1, GOLGA2P11, GRM6, GYG2P1, HCAR1, HNRNPA1P54, HSD17B2, HTN1, HTRA4,
KCNB1, KCNE4, KCNJ5, KCNJ6, KLRD1, KYNU, LASP1NB, LDHAL6CP, LINC02898, LRRC74B, MCF2L2, METTL21EP, MX2, MYCBPAP, MYO15A, NPAP1, NWD1, OLA1P3, OPRM1, PATE4, PCDHA4, POU2F3, PRDM7, RDH16, RP1-274L7.4,
RP11-153M7.3, RP11-169L17.3, RP11-307A17.2, RP11-402K9.1, RP11-455G16.1, RP11-551L14.4, RP11-646I6.3, RP11-9J18.1, SHISAL2A, SIAH3, SIGLEC8, SLC14A2, SLFN12L, SPATA6L, ST8SIA1, SULT1C5P, TMC2, TOGARAM2, TPRXL, UNC13C, UNC80, VWA3B, VWA5B1, ZDHHC15, ZNF471,
ZNF665
